Organism: Mus musculus
Source: MSigDB 2026.2.Mm, GO biological process

Members (35):
- Cdk6 (cyclin dependent kinase 6)
- Inpp5d (inositol polyphosphate-5-phosphatase D)
- Foxp1 (forkhead box P1)
- Zfp36l1 (zinc finger protein 36, C3H type-like 1)
- Pparg (peroxisome proliferator activated receptor gamma)
- Bmp4 (bone morphogenetic protein 4)
- Rxra (retinoid X receptor alpha)
- Mef2c (myocyte enhancer factor 2C)
- Med1 (mediator complex subunit 1)
- Myh9 (myosin, heavy polypeptide 9, non-muscle)
- Ifi207 (interferon activated gene 207)
- Hoxa7 (homeobox A7)
- Cd4 (CD4 antigen)
- Csf2 (colony stimulating factor 2 (granulocyte-macrophage))
- Fes (Fes proto-oncogene, tyrosine kinase)
- Dcstamp (dendrocyte expressed seven transmembrane protein)
- Csf1 (colony stimulating factor 1 (macrophage))
- Il34 (interleukin 34)
- Pir (pirin)
- Sp3 (trans-acting transcription factor 3)
- Jun (Jun proto-oncogene, AP-1 transcription factor subunit)
- Zbtb46 (zinc finger and BTB domain containing 46)
- Gpr68 (G protein-coupled receptor 68)
- Myc (Myc proto-oncogene, bHLH transcription factor)
- Thoc5 (THO complex 5)
- Gmpr2 (guanosine monophosphate reductase 2)
- Il3 (interleukin 3)
- Il31ra (interleukin 31 receptor A)
- Il3ra (interleukin 3 receptor, alpha chain)
- Ctnnbip1 (catenin beta interacting protein 1)
- Fasn (fatty acid synthase)
- Apcs (amyloid P component, serum)
- Cd74 (CD74 antigen (invariant polypeptide of major histocompatibility complex, class II antigen-associated))
- Acin1 (apoptotic chromatin condensation inducer 1)
- Vegfa (vascular endothelial growth factor A)

Set: GOBP_MONOCYTE_DIFFERENTIATION
monocyte differentiation
Exact source: GO:0030224
